Leishmaniasis
Homo sapiens, Comparative Toxicogenomics Database

Identifier: MESH:D007896

Marker or mechanism genes (10):
- ARG1 (arginase 1): PMID 21232540
- CRP (C-reactive protein): PMID 17218153
- IFNG (interferon gamma): PMID 16540374, 17218153
- IL10 (interleukin 10): PMID 16540374, 20404924
- IL18 (interleukin 18): PMID 16879623
- IL6 (interleukin 6): PMID 16540374
- MCL1 (MCL1 apoptosis regulator, BCL2 family member): PMID 26670606
- TNF (tumor necrosis factor): PMID 16540374
- TNFRSF18 (TNF receptor superfamily member 18): PMID 20139272
- TNFSF4 (TNF superfamily member 4): PMID 10637281
